Gene list: Giant congenital nevus
Species: Homo sapiens
Database: Enrichr library Rare Diseases GeneRIF ARCHS4 Predictions
Set type: genes associated with a disease
Resource: https://www.ncbi.nlm.nih.gov/gene/about-generif

Genes (200):
MLPH, RP11-325O24.5, RAD23B, AMH, PTPRF, SPINT1, DNASE1L2, CACNA1H, NOL3, JUP, ARHGAP39, ZNF302, PIEZO1, TYR, TMEM158, TBC1D9, ESRP2, NPM1P40, TRIM37, FSCN2, GSE1, SLC39A6, AP3D1, BCL9L, RPS6KB1,
HID1, SCRIB, MMP17, GLIS2, TAOK2, MAVS, SMARCD1, ARHGAP35, PIP5K1A, VAT1, MFSD12, HDLBP, PURB, CHD4, GPR107, KCTD3, NCOR2, SMARCD2, FZR1, EME2, AP1S1, ZNF664, SH3GLB2, SREBF1, GNAS,
TAS1R3, BCAR1, GIPC1, DYNLL2, NACC1, P2RX2, CELSR2, METRN, CDC42BPG, RABL6, GANAB, PPDPF, CEP170B, PRR12, GSK3B, RTN4RL1, SEC16A, GATA3, NCOA3, SLC4A2, CSDE1, BLTP2, LRFN4, ANKRD52, ARF3,
PLXNA1, KRT18, CTB-60B18.10, PTOV1, SLC7A1, MOGS, CNOT12, APH1A, CSPG4, FOXP4, NHSL3, ZSWIM4, IRX5, PSMD6, ZBTB42, RAI1, IRF2BPL, GMFB, SH3GL1, SPTSSB, GNB1, HIP1R, INTS1, ATN1, RNF40,
RHBDF1, SLC16A6, FBXL19, RAB26, IGSF3, CCND1, WFIKKN1, NEDD4L, TMEM184B, SEMA4C, ZNF629, CNIH2, PTPA, SEMA3F, JMJD8, ERF, CCDC85C, EIF4G1, DDR1, BAG6, NUMA1, MAP6, TBC1D16, HDGF, AGAP3,
JPT2, VAV2, GREB1, DAG1, ANKRD11, PTPRK, KRT8, LZTS2, FIMP1, PAQR4, DAB2IP, FKBP4, EPN3, USP32, TFAP2A, ZC3H7B, CD276, TRAF4, CYB561, CDC42BPB, EPHB4, PIK3R2, BCAS3, CLTC, ESR1,
AKT1, TMEM132A, CERS2, SGSM2, STAG2, PLXNA3, STARD10, N4BP3, PTPN23, RNF225, RECQL4, ESRP1, AFF4, ERBB3, ZNF217, GRHL2, SLFNL1, ELMO3, FARP2, DBNDD1, ARFGAP1, SINHCAFP3, EPS8L1, TSSK5P, NOMO1,
MAP3K12, RTEL1-TNFRSF6B, MTCL2, PRRC2B, TMEM184A, PLOD3, CSNK1D, PLCG1, DYNC1H1, CENPB, SLC35B2, CTNND1, RAB15, DUS1L, MLEC, RAB11FIP3, LZTR1, LARP1, ZBTB12, CAMSAP3, SACK1H, UNCX, MSLNL, ZNF205, LSM14B
